Organism: Homo sapiens
Source: Gene Ontology annotations
Aspect: cellular component
Evidence codes: IBA biological aspect of ancestor; IDA direct assay; IEA electronic annotation; IMP mutant phenotype; ISS sequence or structural similarity; NAS non-traceable author statement

Genes annotated directly (40):
- AHI1 (Abelson helper integration site 1): located in, NAS PMID:22179047
- B9D1 (B9 domain containing 1): located in, NAS PMID:22179047; ISS; IEA
- B9D2 (B9 domain containing 2): located in, NAS PMID:22179047
- BBS4 (Bardet-Biedl syndrome 4): located in, IDA (part of retinal pigment epithelial cell) PMID:23943788; IEA
- BBS9 (Bardet-Biedl syndrome 9): located in, IDA; IDA (part of retinal pigment epithelial cell) PMID:23943788
- CC2D2A (coiled-coil and C2 domain containing 2A): is active in, IBA | located in, NAS PMID:22179047; ISS; IEA
- CCSAP (centriole, cilia and spindle associated protein): is active in, IBA | located in, IDA PMID:22493317
- CDKL1 (cyclin dependent kinase like 1): located in, ISS
- CEP131 (centrosomal protein 131): located in, IDA (part of retinal pigment epithelial cell) PMID:24415959
- CEP290 (centrosomal protein 290): is active in, IBA | located in, IDA (part of retinal pigment epithelial cell) PMID:23943788; NAS PMID:28401750; IDA PMID:36606424
- CETN3 (centrin 3): located in, IEA
- CFAP36 (cilia and flagella associated protein 36): located in, IDA PMID:26455799
- CFAP53 (cilia and flagella associated protein 53): located in, IDA PMID:26538025
- CIBAR1 (CBY1 interacting BAR domain containing 1): is active in, IBA | located in, ISS
- CPLANE2 (ciliogenesis and planar polarity effector complex subunit 2): is active in, IBA | located in, IDA PMID:29038301; IEA
- DYNC2LI1 (dynein cytoplasmic 2 light intermediate chain 1): located in, IDA PMID:26130459
- IFT122 (intraflagellar transport 122): located in, IDA; IEA
- IFT54 (intraflagellar transport 54): located in, IDA; IDA PMID:26487268
- INTU (inturned planar cell polarity protein): located in, IEA
- IQCB1 (IQ motif containing B1): located in, NAS PMID:28401750
- MACIR (macrophage immunometabolism regulator): located in, IDA PMID:22085962
- MKS1: located in, NAS PMID:22179047; IEA
- NPHP1 (nephrocystin 1): is active in, IBA | located in, NAS PMID:28401750
- NPHP4 (nephrocystin 4): is active in, IBA | located in, NAS PMID:28401750; IEA
- PCM1 (pericentriolar material 1): located in, IDA (part of retinal pigment epithelial cell) PMID:24415959
- RPGRIP1L (RPGRIP1 like): located in, IDA PMID:26595381; NAS PMID:28401750; IEA
- SEPTIN2 (septin 2): located in, IEA
- TCTN1 (tectonic family member 1): located in, NAS PMID:22179047; IEA
- TCTN2 (tectonic family member 2): located in, NAS PMID:22179047; IEA
- TCTN3 (tectonic family member 3): located in, NAS PMID:22179047
- TMEM107 (transmembrane protein 107): located in, NAS PMID:22179047; IDA PMID:26595381; IEA
- TMEM17 (transmembrane protein 17): is active in, IBA | located in, NAS PMID:22179047; ISS; IEA
- TMEM216 (transmembrane protein 216): is active in, IBA | located in, NAS PMID:22179047; IEA
- TMEM231 (transmembrane protein 231): is active in, IBA | located in, NAS PMID:22179047; ISS; IEA
- TMEM237 (transmembrane protein 237): is active in, IBA | located in, IDA; IDA PMID:22152675; NAS PMID:22179047
- TMEM67 (transmembrane protein 67): is active in, IBA | located in, NAS PMID:22179047; IDA PMID:26595381
- TMEM80 (transmembrane protein 80): is active in, IBA | located in, IEA
- TTBK2 (tau tubulin kinase 2): is active in, IBA | located in, IDA (part of retinal pigment epithelial cell) PMID:23141541; ISS; IEA
- TZMP1: located in, IMP PMID:41270742
- UNC119B (unc-119 lipid binding chaperone B): located in, IDA PMID:22085962

Genes annotated directly: located in, IDA (8):
EHD3 ARL13B GRIN2B EHD1 SPATA7 ROPN1L BBS2 TULP3

Genes annotated directly: is active in, IBA (4):
CC2D2B, CIBAR2, CPLANE1, KIFAP3

Shown not to apply (1):
- CCDC66 (coiled-coil domain containing 66): colocalizes with, IDA PMID:28235840

Complexes and other annotated entities (3):
- CEP290 (centrosomal protein 290): is active in, IBA | located in, IDA (part of retinal pigment epithelial cell) PMID:23943788; NAS PMID:28401750; IDA PMID:36606424
- MKS transition zone complex: located in, NAS PMID:22179047
- NPHP transition zone complex: located in, NAS PMID:28401750

Further genes annotated to more specific terms (32):
- ARL3 (ARF like GTPase 3)
- CETN1 (centrin 1)
- CETN2 (centrin 2)
- CFAP410 (cilia and flagella associated protein 410)
- FAM161A (FAM161 centrosomal protein A)
- GNAT1 (G protein subunit alpha transducin 1)
- IFT140 (intraflagellar transport 140)
- IFT20 (intraflagellar transport 20)
- IFT52 (intraflagellar transport 52)
- IFT57 (intraflagellar transport 57)
- KCTD10 (potassium channel tetramerization domain containing 10)
- KIAA1549 (KIAA1549)
- LCA5 (lebercilin LCA5)
- MAK (male germ cell associated kinase)
- MYO7A (myosin VIIA)
- PCDHB13 (protocadherin beta 13)
- PCDHB15 (protocadherin beta 15)
- PDE6D (phosphodiesterase 6D)
- RAB37 (RAB37, member RAS oncogene family)
- RP1 (RP1 axonemal microtubule associated)
- RP1L1 (RP1 like 1)
- RPGR (retinitis pigmentosa GTPase regulator)
- RPGRIP1 (RPGR interacting protein 1)
- SPTBN5 (spectrin beta, non-erythrocytic 5)
- TBCC (tubulin folding cofactor C)
- TOPORS (TOP1 binding arginine/serine rich protein, E3 ubiquitin ligase)
- TSGA10IP (testis specific 10 interacting protein)
- TTC8 (tetratricopeptide repeat domain 8)
- USH1G (USH1 protein network component sans)
- USH2A (usherin)
- WDR19 (WD repeat domain 19)
- WHRN (whirlin)

GO term: ciliary transition zone
A region of the cilium between the basal body and proximal segment that is characterized by Y-shaped assemblages that connect axonemal microtubules to the ciliary membrane. The ciliary transition zone appears to function as a gate that controls ciliary membrane composition and separates the cytosol from the ciliary plasm.
Identifier: GO:0035869
Synonyms: cilial transition zone; cilium transition zone
Parent terms: is a cellular anatomical structure; part of cilium
Child terms with annotated genes: photoreceptor connecting cilium (42); MKS complex (16); NPHP complex (3)
